# Dmel\CG30431 (uncharacterized protein)

Organism: Drosophila melanogaster
Source: TFLink, small- and large-scale evidence

Targets (51):
- bves (bves)
- CenG1A (Centaurin gamma 1A)
- CG12214-RB
- CG1275 (uncharacterized protein)
- CG13390 (uncharacterized protein)
- CG13390-RA
- CG13921 (uncharacterized protein)
- CG13921-RC
- CG17294 (uncharacterized protein)
- CG17778 (uncharacterized protein)
- CG17834 (uncharacterized protein)
- CG1792 (uncharacterized protein)
- CG3698 (uncharacterized protein)
- CG42240 (uncharacterized protein)
- CG42240-RA
- CG8079 (uncharacterized protein)
- CHMP2B (Charged multivesicular body protein 2b)
- Chro (Chromator)
- eIF2Bbeta (eukaryotic translation initiation factor 2B subunit beta)
- Elp5 (Elongator complex protein 5)
- Faf2 (Fas-associated factor 2)
- Fkbp14 (FK506-binding protein 14)
- Grip71 (Grip71)
- HmgZ (HMG protein Z)
- InR (Insulin-like receptor)
- jar (jaguar)
- jigr1 (jing interacting gene regulatory 1)
- mlt (mulet)
- mRpL41 (mitochondrial ribosomal protein L41)
- mRpS23 (mitochondrial ribosomal protein S23)
- Nup37 (Nucleoporin 37kD)
- Pgk (Phosphoglycerate kinase)
- ph-d (polyhomeotic distal)
- ph-d-RB
- ph-p (polyhomeotic proximal)
- PlexA (Plexin A)
- plexA-RB
- px (plexus)
- px-RC
- RapGAP1 (Rap GTPase activating protein 1)
- RpS10b (Ribosomal protein S10b)
- RpS27 (Ribosomal protein S27)
- Shc (SHC-adaptor protein)
- Sk2 (Sphingosine kinase 2)
- sls (sallimus)
- sp3 (spermathreecae)
- Ssl1 (Suppressor of stem-loop mutation)
- Stt3A (Catalytic subunit 3A of the oligosaccharyltransferase complex)
- Tcs5 (Threonyl-carbamoyl synthesis 5)
- tzn (tenzing norgay)
- Ugalt (UDP-galactose transporter)
